Organism: Mus musculus
Source: Gene Ontology annotations
Aspect: molecular function
Evidence codes: IBA biological aspect of ancestor; IEA electronic annotation; IMP mutant phenotype; ISO sequence orthology; ISS sequence or structural similarity

Genes annotated directly (1):
- Arsk (arylsulfatase K): enables, IMP PMID:32856704; IEA; ISS; IBA; 1 more

GO term: glucuronate-2-sulfatase activity
Catalysis of the hydrolysis of the 2-sulfate groups of the 2-O-sulfo-D-glucuronate residues of chondroitin sulfate, heparin and heparitin sulfate.
Identifier: GO:0015024
Synonyms: glucuronate-2-sulphatase activity
Parent terms: is a sulfuric ester hydrolase activity
